Gene group: AAA ATPases (ATAD)
Species: Homo sapiens
Database: HGNC gene groups
Description: AAA or AAA+ is an abbreviation for ATPases Associated with diverse cellular Activities. They share a common conserved module of approximately 230 amino acid residues. This is a large, functionally diverse protein family belonging to the AAA+ superfamily of ring-shaped P-loop NTPases, which exert their activity through the energy-dependent remodeling or translocation of macromolecules.   AAA proteins couple chemical energy provided by ATP hydrolysis to conformational changes which are transduced into mechanical force exerted on a macromolecular substrate.   AAA proteins are functionally and organizationally diverse, and vary in activity, stability, and mechanism. Members of the AAA family are found in all organisms and they are essential for many cellular functions. They are involved in processes such as DNA replication, protein degradation, membrane fusion, microtubule severing, peroxisome biogenesis, signal transduction and the regulation of gene expression.
Identifier: HGNC group 413
Parent terms: subgroup of ATPases
Child terms with annotated genes: Torsins (TOR) (5)

Members (53):
- AFG2A (AAA ATPase AFG2A)
- AFG2B (AAA ATPase AFG2B)
- AFG3L1P (AFG3 like matrix AAA peptidase subunit 1, pseudogene)
- AFG3L2 (AFG3 like matrix AAA peptidase subunit 2)
- ATAD1 (ATPase family AAA domain containing 1)
- ATAD2 (ATPase family AAA domain containing 2)
- ATAD2B (ATPase family AAA domain containing 2B)
- ATAD3A (ATPase family AAA domain containing 3A)
- ATAD3B (ATPase family AAA domain containing 3B)
- ATAD3C (ATPase family AAA domain containing 3C)
- ATAD5 (ATPase family AAA domain containing 5)
- BCS1L (BCS1 ubiquinol-cytochrome c reductase complex chaperone)
- CHTF18 (chromosome transmission fidelity factor 18)
- CLPB (ClpB family mitochondrial disaggregase)
- CLPP (caseinolytic mitochondrial matrix peptidase proteolytic subunit)
- CLPX (caseinolytic mitochondrial matrix peptidase chaperone subunit X)
- DRC11 (dynein regulatory complex subunit 11)
- FIGN (fidgetin, microtubule severing factor)
- FIGNL1 (fidgetin like 1)
- FIGNL2 (fidgetin like 2)
- KATNA1 (katanin catalytic subunit A1)
- KATNAL1 (katanin catalytic subunit A1 like 1)
- KATNAL2 (katanin catalytic subunit A1 like 2)
- LONP1 (lon peptidase 1, mitochondrial)
- LONP2 (lon peptidase 2, peroxisomal)
- MDN1 (midasin AAA ATPase 1)
- NSF (N-ethylmaleimide sensitive factor, vesicle fusing ATPase)
- NVL (nuclear VCP like)
- ORC1 (origin recognition complex subunit 1)
- ORC4 (origin recognition complex subunit 4)
- PEX1 (peroxisomal biogenesis factor 1)
- PEX6 (peroxisomal biogenesis factor 6)
- PSMC1 (proteasome 26S subunit, ATPase 1)
- PSMC2 (proteasome 26S subunit, ATPase 2)
- PSMC3 (proteasome 26S subunit, ATPase 3)
- PSMC4 (proteasome 26S subunit, ATPase 4)
- PSMC5 (proteasome 26S subunit, ATPase 5)
- PSMC6 (proteasome 26S subunit, ATPase 6)
- RFC1 (replication factor C subunit 1)
- RFC2 (replication factor C subunit 2)
- RFC3 (replication factor C subunit 3)
- RFC4 (replication factor C subunit 4)
- RFC5 (replication factor C subunit 5)
- RUVBL1 (RuvB like AAA ATPase 1)
- RUVBL2 (RuvB like AAA ATPase 2)
- SPAST (spastin)
- SPG7 (SPG7 matrix AAA peptidase subunit, paraplegin)
- TRIP13 (thyroid hormone receptor interactor 13)
- VCP (valosin containing protein)
- VPS4A (vacuolar protein sorting 4 homolog A)
- VPS4B (vacuolar protein sorting 4 homolog B)
- WRNIP1 (WRN helicase interacting protein 1)
- YME1L1 (YME1 like 1 ATPase)

Further genes annotated to more specific terms (5):
- TOR1B (torsin family 1 member B)
- TOR1A (torsin family 1 member A)
- TOR3A (torsin family 3 member A)
- TOR2A (torsin family 2 member A)
- TOR4A (torsin family 4 member A)
